Organism: Homo sapiens
Source: ChEA3 tissue library, retina
Content: genes co-expressed with the factor in samples of this tissue

Co-expressed genes (300):
APOBEC3B, SH2B3, SERPINB8, UBASH3B, CLIC1, ESYT1, PFN1, EIF5A, TNNT1, PLEKHN1, TAP2, VASP, SH2D5, SLC1A5, CAP1, NAP1L4P1, CHST7, MT2A, RPSAP52, ABC13-47488600E17.1, SP6, EPHA2, ADK, PLCB3, MICB,
STEAP1, STEAP1B, ARHGAP29, GPR39, ULBP2, ADORA2B, PPM1F, RANGAP1, NRGN, HMGA1, NIBAN2, SMURF2, TRIM25, FOSL1, ARF6, ULBP3, FXYD5, PLIN3, MT1JP, SNX7, GNA12, TRIM14, MICAL2, SZRD1, ISG15,
TWF2, FOXM1, NIP7, PPP1R18, ANKRD11, DIAPH1, ITPKA, UGCG, FKBP1A, SAE1, ERRFI1, C12orf75, MT1E, SMAGP, EIF2S2, ITPR3, DGKZ, NKX2-5, MGLL, PHLDA2, CPNE7, VDR, BMAL2, PA2G4, WDR4,
SLC25A43, ITGA3, PRR11, DPP9, GCN1, LRRC8E, FMNL3, PLP2, CKLF-CMTM1, RECQL, MEAK7, EFHD2, UAP1, NECAP2, ASB1, ARHGEF28, CAPZA1, MYEOV, SHMT2, LMNB2, UTP4, M6PR, TEP1, AP1S1, TICAM1,
DLC1, FHOD1, ISM1, RAB35, ADISSP, ASAP1, TXNRD1, ACTR3, CORO1C, ELK1, MED10, NDE1, ELK3, FHL2, RP11-33O4.2, MARS1, ATG101, TK1, MTHFD1L, EVI2A, GCSAM, SHC1, SNX9, TPD52L2, SYNJ2,
ARPC1B, ANO10, RP13-39P12.2, DHX37, ANXA2, COTL1, S100A3, NQO1, TOMM34, RP11-686D22.7, EIF3I, E2F7, HDAC7, SERINC2, CLCF1, DRAP1, FLII, CMTM1, RASA3, RALB, GLRX3, UBE2J2, ARHGAP27, IRAK1, RAP1B,
ACO1, VRK2, PMAIP1, PPRC1, GLTP, LIF, SLC23A3, SIPA1, TNFRSF12A, RRS1, RHOC, PSMD2, RPL18AP7, RP11-598D12.4, TRIP10, GINS4, KPNB1, ATIC, MTHFD1, ELL, MAFG, ZNF598, CFL1, AC108463.2, CD44,
RCC1, FLNA, LGALS1, CPNE2, PGAM1P7, TPX2, NFKB2, ETS1, MSRB3, STEAP3, NOP2, NCAPD2, TEAD4, MELK, MAP7D3, TMEM270, GART, POFUT1, MAP2K3, GSPT1, AC093616.4, RGS19, ARPC5L, CSRP1, EDEM1,
RAI14, ADAT3, S100A6, TRIM7, PALM2AKAP2, RRAS2, SRGAP2D, PXN, REXO2, CARS1, ACTB, EHD1, ILK, DLG5, SLC35F2, CSK, AXL, IKBKE, KRT18, CD58, HERC4, WDR77, LRRFIP1, DDX21, TOR4A,
TMEM44, PVR, SNAI1, S100A16, EMP3, CTTN, ZDHHC7, GARS1, TXN, ARHGEF10, CCDC137, SDC1, CPNE1, MYO1C, ECE1, TGM2, ETV4, NOC2L, TCF3, CD59, CIT, FBLIM1, MSN, STK10, CHMP1A,
TMEM54, AK2, ADCY3, UCN2, EIF6, POC1A, PPP1R15A, LRRC42, HPCAL1, RAET1K, PPARG, STC2, HCG4P7, GTSE1, BCAR3, METTL1, CDC25B, MSANTD3, OAS3, GPAT3, PHLDA1, PLK1, BCL10, CTB-75G16.1, HROB,
ANXA1, SPR, CHMP4C, SLC25A37, C3orf52, AIDA, CAPN2, MRTO4, WBP1LP2, RAD21L1, SHKBP1, AIFM2, FTSJ1, NHERF2, NTAN1, S100A11, TACC3, PTGER4, EIF4EBP1, REEP4, CD9, MYOF, RHEBL1, TNIP2, ARPC2

Transcription factor: BATF3 (basic leucine zipper ATF-like transcription factor 3)
